Compound: phenylbutazone
Species: Homo sapiens
Database: DSigDB
Evidence: approved drug, ChEMBL activity

Targets (6):
- CYP3A4 (cytochrome P450 family 3 subfamily A member 4)
- EHMT2 (euchromatic histone lysine methyltransferase 2): Potency 10000.0 nM
- CYP2D6 (cytochrome P450 family 2 subfamily D member 6 (gene/pseudogene))
- CYP2C9 (cytochrome P450 family 2 subfamily C member 9)
- CYP2C19 (cytochrome P450 family 2 subfamily C member 19)
- CYP1A2 (cytochrome P450 family 1 subfamily A member 2)
